# inositol catabolic process

Organism: Escherichia coli K-12
Source: Gene Ontology annotations
Aspect: biological process
Evidence codes: IMP mutant phenotype

The chemical reactions and pathways resulting in the breakdown of inositol, 1,2,3,4,5,6-cyclohexanehexol, a growth factor for animals and microorganisms.

Genes annotated directly (1):
- yhiJ (DUF4049 domain-containing protein YhiJ): acts upstream of or within, IMP PMID:22548736

Identifier: GO:0019310
Synonyms: inositol breakdown; inositol catabolism; inositol degradation; vitamin Bh catabolic process; vitamin Bh catabolism
Parent terms: is a inositol metabolic process; is a polyol catabolic process
